Organism: Arabidopsis thaliana
Source: Gene Ontology annotations
Aspect: molecular function
Evidence codes: IPI physical interaction

Genes annotated directly (1):
- APK2A (protein kinase 2A): enables, IPI with FLS2 PMID:20413097

GO term: Tat protein binding
Binding to Tat, a viral transactivating regulatory protein from the human immunodeficiency virus, or the equivalent protein from another virus.
Identifier: GO:0030957
Parent terms: is a RNA polymerase II-specific DNA-binding transcription factor binding
